Set: GRK6
Species: Homo sapiens
Database: Harmonizome dataset PhosphoSitePlus Substrates of Kinases
Description: G protein-coupled receptor kinase 6. This gene encodes a member of the guanine nucleotide-binding protein (G protein)-coupled receptor kinase subfamily of the Ser/Thr protein kinase family. The protein phosphorylates the activated forms of G protein-coupled receptors thus initiating their deactivation. Several transcript variants encoding different isoforms have been described for this gene. [provided by RefSeq, Jul 2008] (NCBI Entrez Gene Database, 2870)
Link: http://www.ncbi.nlm.nih.gov/gene/2870
Set type: kinase
Association: substrate-kinase associations from low-throughput or high-throughput phosphoproteomics data
Measurement: association by data aggregation

Genes (5):
ADRB2 CXCR4 GRK6 IGF1R LTB4R
